# Field CA1, pyramidal layer

Organism: Mus musculus
Source: Enrichr library Allen Brain Atlas
Set type: genes expressed above or below the brain average in a brain structure
Resource: http://www.brain-map.org/

Up-regulated or higher (301):
Grp, Aasdh, Abi1, Actr3, Adcy9, Aff3, Aff4, Agbl4, Akap13, Akirin1, Alox12b, Ar, Arf3, Arhgap12, Arhgap39, Arhgef25, Arhgef26, Arid1b, Arl15, Arpc5, Atp13a3, Bcl11a, Bmp4, Brd9, Btbd9,
Cacnb2, Cacng8, Calhm5, Camk1g, Camta2, Cbl, Cby3, Ccl5, Ccng2, Cd300lb, Cd40, Cdc25b, Cdh11, Cebpa, Celf5, Cfap100, Cfp, Cggbp1, Chchd4, Chek2, Chrd, Chst8, Clcn2, Clock, Cmklr1,
Cnih2, Cnih3, Cnksr2, Cog5, Col20a1, Col7a1, Coq8a, Cpt1c, Crim1, CTRB2, Ctsg, Cttn, Cxcr1, Dab1, Dars1, Ddx10, Ddx31, Dhrs4, Dhx33, Dimt1, Dnase1l2, Doc2b, Dock4, Drd5, Dscaml1,
Dtx4, Dus4l, Dusp4, Dusp6, Dyrk2, Dzip3, Eed, Efhb, Efna3, Elfn2, Eml3, Entrep2, Epha7, Ern2, Esyt2, Exoc6b, Fam76a, Fbn2, Fbrsl1, Fer, Fibcd1, Flad1, Foxg1, Foxn2, Foxn4,
Fyb2, Gabra2, Gabra5, Galnt17, Galntl6, Gdf5, Glis1, Gmppb, Gnaq, Gng10, Gnptab, Gpd2, Gpkow, Gpr161, Gpr21, Gpt2, Grin2a, Grin2d, Grpel2, Gse1, Gtf3c2, Hes1, Hipk4, Htr1a, Hunk,
Ifngr2, Iqgap2, Itga4, Elk1, Kcnj6, KIAA0101, KIAA0247, KIAA2022, Kit, Klhl5, Klk8, Kpna3, Ksr1, Lats2, Lct, Lmo1, Lpl, Lrch2, Ltbp4, Luzp2, Lyar, Mak16, Man1a, Mapk7, Matn2,
Mchr1, Mmadhc, Mmd2, Morc3, Mrpl11, Mrpl53, Mtmr1, Muc20, Myadm, Mylip, Myo9b, Ncbp1, Ncor1, Ndst3, Neurod6, Nfkbiz, Ngf, Nhsl1, Nmt1, Nppc, Npr3, Nr3c2, Nr4a3, Nsl1, Nsmce3,
Ntrk3, Nudt14, Numbl, Ociad2, Opn4, Osbpl11, Osbpl6, Otub2, Pcdh20, Pde11a, Pfn1, Pibf1, Pik3ap1, Pip5k1b, Pkp2, Ccn3, Plxna1, Pole4, Ppp1r15b, Prkag2, Prpf39, Ptov1, Ptpdc1, Ptprg, Ptpru, Rab26,
Rab8b, Ramp1, Raver2, Rbm22, Rchy1, Rgs14, Rnft2, Rock1, Ros1, Runx2, Sema3e, Sephs1, Septin9, SERPINA3, Setd4, Sfrp4, Sh3bp5, Sh3rf1, Shisa6, Sinhcaf, Sipa1l3, Skic8, Slc10a7, Slc14a2, Slc26a4,
Slc35f5, Slc36a2, Slc39a1, Slc39a11, Slc4a7, Slc72a1, Slc8a1, Slc9a2, Slc9a4, Spink8, Srsf10, Srsf7, Sstr4, Stim2, Stom, Taf1a, Tas1r1, Tbc1d1, Tbc1d19, Tcf4, Tfdp1, Tfdp2, Tfr2, Tgfb2, Thbs3,
Thbs4, Thpo, Thra, Thsd4, Tle1, Tmem150c, Tmem167b, Tmem240, Tmem247, Tmem74, Tnrc6c, Tns3, Tomm34, Topors, Tpst2, Traip, Trim2, Trpc4, Txndc15, Ube2g2, Ubox5, Ubxn4, Ucma, Usp13, Ust,
Vma12, Washc3, Wfs1, Wrap53, Wwtr1, Xpc, Yeats2, Yipf3, Zbtb10, Zbtb20, Zdhhc2, Zdhhc23, Zdhhc7, Zeb2, Zer1, Zfp182, Zfp277, Zfp281, Zfp667, Zfp846, Zhx1, Zhx3, ZNF189, ZNF648, Zranb3

Down-regulated or lower (300):
Nova1, Ttk, Lrat, Myot, Ddc, Slbp, Gabrg1, CYP2J2, P2rx6, Tapbp, S1pr2, Ret, Bean1, Plk3, Zic1, Cdh7, Vwa1, Plcd4, Slc6a12, Slc12a3, Kat2b, Uts2, Carns1, LOC730159, ZNF705A,
Slc38a1, Dnajb4, Isoc1, Vwa5b2, Rasa4, Pglyrp1, Rasgrp3, Arhgef40, Adcyap1, C6ORF118, Caskin2, Gpr153, Pappa2, Exosc3, Aldh1a2, Tinag, Cacng4, Pacc1, Hsf4, Zfp276, Pdgfrl, Abhd3, Lrtm2, Phactr4, Pacsin2,
Pld1, Tacr1, Hcn3, Klhl10, Gria4, Minar1, Rit2, Itih3, Hspa13, Slc25a15, Kyat1, Glp1r, Grin3b, Zfhx3, Clcn5, Scgb3a1, FAM127A, Phox2a, Elmo1, Abcc12, Rrad, Osbpl5, Gpr139, Pear1, Mageb1,
Hoxb13, Aanat, Cast, Mylk, Acer3, Nherf2, Acly, Lrp2bp, Lrig1, Pappa, Taok2, Adora3, Hhatl, Samhd1, Tnrc6a, Cideb, Cavin4, Chml, Myc, Tcirg1, Mab21l1, Hoxd10, Golt1a, Col15a1, Bcl2,
Poc1b, Prr11, Tspan17, Trim36, C16ORF78, Ly6g6d, Gbe1, Arhgef15, Slc17a6, Itm2a, Csdc2, Gpr87, Agtrap, Meox2, Otp, Mavs, Anxa5, Rec8, Amy2b, Spint4, Isl1, Vat1l, Serpinf1, Slc6a11, Tspan4,
Spp1, Epha8, Timp1, Pmp22, Mbd3l1, Edil3, Ctnna3, P2ry14, Glb1l, Kcnh8, Bhmt2, Tmtc4, Pcyt1a, Pdp2, Tnip3, Ankfn1, Dscam, Tns2, Sv2c, Itga3, Sema4g, Dhrs13, Dck, Gstcd, Armcx6,
Rnd1, Ttf2, Adam30, Mob3b, Cacng5, Entpd2, Spag5, Baiap3, Als2cl, Gpr65, Rnf144a, Ldhd, Aldh1l1, Slc34a1, Crlf2, Fads6, Gtf2ird1, Krt26, Lhfpl3, Impg2, Plcxd2, Pip5kl1, Nat1, Zfp618, Glra3,
Lgr5, Mrgprd, Lhx5, Actr5, Fbxw10, Tmem209, Rassf8, Tbc1d4, Crispld2, Pld5, Ltbp3, Prune2, Grb10, Gabrq, Camk2d, Odf4, Myo10, Snx22, Mtm1, Entpd3, Tlr2, Samd4, Pbx3, Tpcn2, Or10v1,
Fbxo3, Pank2, Itih5, Jam2, Cntn6, Grid2ip, Slc8a3, Ebf3, Acsm4, Blvra, Gpr6, Rdh12, Fbxo30, Gprc5b, Glra1, Cd48, Sparc, Cdh23, Itga10, Dnajc19, Th, Brs3, Zdhhc22, Fcgrt, Ccno,
Ece2, Arhgap36, Calb2, Plcb4, Lrrk1, Flt1, Cacna2d2, Kctd9, Fhit, Klk6, Ankrd24, Rxfp4, Gk2, Zdhhc19, Or10q1, Zfp521, Cyp39a1, Lrrc49, Vwf, Mapk12, Selenop, Tmem145, Pcsk6, Sox17, Snx20,
Resp18, Mybpc3, Nrg2, Pilra, Flt3, Lpin1, Cdk2ap1, Sox13, Gpx3, Atoh1, Kcne5, Adcy10, Ltc4s, Cited1, Prr5l, Cpxm1, Acsbg1, Nfkb2, Fign, Bpifa1, Btc, Rnd2, Gli1, Oas1b, Akap12,
Gch1, Rcan2, Cd74, Vat1, Ccr2, Cfh, Igsf3, Lef1, Fxyd4, Tsc22d3, Kctd8, Ecel1, Ttc39a, Alms1, Tspan8, Hapln2, Efhd1, Syt4, Kcnh2, Itga2, Slc18a2, Tfpi, Rnf152, Tmem207, Esyt1
